Organism: Homo sapiens
Source: Gene Ontology annotations
Aspect: molecular function
Evidence codes: IBA biological aspect of ancestor; IEA electronic annotation; IMP mutant phenotype; IPI physical interaction; ISS sequence or structural similarity

Genes annotated directly (6):
- ACVR1C (activin A receptor type 1C): enables, IMP PMID:21356369
- CFC1 (cryptic, EGF-CFC family member 1): enables, IPI with UniProtKB:P43021 PMID:12052855; IBA
- CFC1B (cryptic, EGF-CFC family member 1B): enables, IBA
- CRIPTO (cripto, EGF-CFC family member): enables, IBA
- CRIPTO3 (cripto, EGF-CFC family member 3): enables, IBA
- DAND5 (DAN domain BMP antagonist family member 5): enables, IEA; ISS (part of negative regulation of nodal signaling pathway; has input NODAL) PMID:15466485

GO term: nodal binding
Binding to a nodal protein, a member of the transforming growth factor-beta superfamily.
Identifier: GO:0038100
Parent terms: is a protein binding
